C4BPB
Homo sapiens, miEAA, miRTarBase mature

microRNAs (2):
hsa-miR-124-3p hsa-miR-142-3p
